Waxy Flexibility
Homo sapiens, Harmonizome dataset DisGeNET Gene-Phenotype Associations

Link: https://www.disgenet.org/browser/0/1/0/C0233612
Set type: phenotype
Association: gene-phenotype associations curated from genetic association studies
Measurement: genetic association by data aggregation from genome-wide association and other genetic association studies

Genes (15):
- GCG (glucagon)
- DRD1 (dopamine receptor D1)
- POMC (proopiomelanocortin)
- DRD2 (dopamine receptor D2)
- TH (tyrosine hydroxylase)
- CALCA (calcitonin related polypeptide alpha)
- NTS (neurotensin)
- FYN (FYN proto-oncogene, Src family tyrosine kinase)
- PPP1R1B (protein phosphatase 1 regulatory inhibitor subunit 1B)
- CCK (cholecystokinin)
- PRL (prolactin)
- AGT (angiotensinogen)
- ADORA1 (adenosine A1 receptor)
- TRH (thyrotropin releasing hormone)
- CNR1 (cannabinoid receptor 1)
